microRNA set: miRNA targets in ECM and membrane receptors
Species: Homo sapiens
Database: miEAA, miRPathDB WikiPathways mature

microRNAs (9):
hsa-miR-143-3p, hsa-miR-29a-3p, hsa-miR-29b-1-5p, hsa-miR-29b-3p, hsa-miR-29c-3p, hsa-miR-7-1-3p, hsa-miR-7-2-3p, hsa-miR-7159-5p, hsa-miR-767-5p
